Transcription factor: VEZF1 (vascular endothelial zinc finger 1)
Species: Homo sapiens
Database: ChEA3 tissue library, ovary
Content: genes co-expressed with the factor in samples of this tissue

Co-expressed genes (300):
MED13, DHX40, SF3B1, PIK3R4, CLTC, ZMYM2, SCYL2, TOP2B, ZBTB33, ZMYM4, QSER1, EPC2, PHIP, PDS5A, CGGBP1, MEX3C, CEP295, RANBP9, ABI2, SP3, SLAIN2, SPAST, ZNF148, SMARCAD1, U2SURP,
CREB1, GABPA, PIK3C2A, MSL2, SKIC3, GTF2IP4, DSG2, ZC3H11A, ZNF322, TRAPPC8, RMP64, RBM27, MSH2, API5, ERBIN, TRIP12, STAG1, OSBPL8, GTF2I, COPB1, ZC3H7A, ZFR, SNX4, ZNF292, CUL3,
CCNI, ARL13B, NUP153, PDCD6IP, KTN1, JMJD1C, ASXL2, ZNF664, OTUD4, AHCTF1, ZKSCAN8, SETX, RYK, CNOT1, AGFG1, PUM2, POLR2M, WAPL, TRAPPC11, AQR, KDM3B, ZNF24, PRKDC, ADNP, ZNF107,
EEA1, AFTPH, ZNF644, UFL1, MAP4K3, IREB2, CRNKL1, GNA13, NF1, TRMT1L, HELZ, CCNT2, XPO1, LCA5, TPR, RAB10, RALGAPB, MTNAP1, SCAF8, PRKAR1A, MARCHF7, ZNF84, NUP58, RLF, ZNF770,
TIGD4, NCKAP1, RNF138, RNF38, FHIP2A, MTDH, PIK3CA, AFF4, YTHDF3, POLR2B, MAP9, FEM1B, SIAH1, MSH3, KIF2A, CAND1, SLC25A36, TASOR, ARFGEF1, ZNF146, NRIP1, HCFC2, RPRD1A, ZBTB6, SPIN1,
FBXL3, DDX6, TIA1, RAB22A, RPL22, UBE3A, LIN9, FBXO30, ITSN2, CUL5, TOMM70, ARID2, SLC71A1, MOB1A, CFAP97, TNKS, PHF6, SMC2, MBD4, BLTP3B, IMPACT, WWTR1, MTPN, GPBP1, TRIM33,
MTX3, MBNL1, CAPRIN1, ELMOD2, CSE1L, GOLGB1, DNAJC13, KRIT1, IBTK, DPY19L4, HMG20A, TOPBP1, SASS6, STRBP, ATP11B, EIF4G2, HNRNPLL, ATP2C1, C5orf24, BBS10, PPP1CC, INTS14, RB1, SIX4, ASPM,
MFF, USP38, CD2AP, IPO11, TMEM260, NEDD1, CFAP36, SLC35A5, SPART, FRS2, ZZZ3, ATP2B1, TENT2, ELF2, PCM1, UBXN2B, REST, NFE2L2, PPP4R3A, TTC3, YES1, ZNF92, ATRN, PBRM1, USP48,
NBN, PAPOLA, BMPR2, ZFP62, YWHAZ, NAA50, TAB2, DPP8, EFCAB14, RAB14, USP7, PREPL, KIF18A, GOLGA5, LMAN1, CDC27, DNAJC21, ZNF512, LRPPRC, ZMYM1, RHOT1, CCDC50, CANX, SUPT20H, MIS18BP1,
CEBPZ, CKAP5, HECTD2, MANEA, PARP4, FOXN2, ARCN1, CEP57, SLC49A4, HLTF, ZNF680, WASL, RPAP3, CENPC, CAPN7, SUZ12, FCHO2, SMC4, RPL9P8, CSNK2A1, ZNF184, ANO6, ACTR2, DHX57, PHF20L1,
CTNND1, RAB6A, TDRD7, MED23, OBI1, ZNF572, RIOX2, ANKIB1, SLC38A2, PRKCI, ST13, OPA1, UBXN4, RAB11FIP2, SBNO1, DHX15, MRPL3, SLC25A46, MBNL2, CLOCK, ZNF518A, DYRK2, SEC24B, EPC1, XPO4,
PIK3CB, EIF3E, SLMAP, BBX, CENPF, POT1, SGCE, GOPC, LARP4, AKAP11, PTBP3, ALG10, ZNF800, ZC3H14, FBXW11, VMP1, PKN2, LTN1, PPP4R2, GPR137B, CEP192, ZBTB44, XRCC5, CAB39, ZNF451
